# PMC8060032-elife-63115-supp2.xlsx-ST2e-Supplementary File 2E Single Drug-Gene Interactions In The ALK Pathway Gene-Set ALK

Organism: Homo sapiens
Source: Enrichr library Rummagene kinases
Set type: gene sets mined from supplementary tables of open-access papers
Resource: https://rummagene.com/

Genes (12):
- APC (APC regulator of Wnt signaling pathway)
- ATF2 (activating transcription factor 2)
- CTNNB1 (catenin beta 1)
- GSK3B (glycogen synthase kinase 3 beta)
- NPPA (natriuretic peptide A)
- NPPB (natriuretic peptide B)
- RFC1 (replication factor C subunit 1)
- SMAD4 (SMAD family member 4)
- TGFB1 (transforming growth factor beta 1)
- TGFBR1 (transforming growth factor beta receptor 1)
- TGFBR2 (transforming growth factor beta receptor 2)
- TGFBR3 (transforming growth factor beta receptor 3)

Study: PMC8060032
